# response to peptidoglycan

Organism: Mus musculus
Source: Gene Ontology annotations
Aspect: biological process
Evidence codes: IDA direct assay; IEA electronic annotation; IMP mutant phenotype; ISO sequence orthology; ISS sequence or structural similarity

Any process that results in a change in state or activity of an organism (in terms of movement, secretion, enzyme production, gene expression, etc.) as a result of a peptidoglycan stimulus. Peptidoglycan is a bacterial cell wall macromolecule.

Genes annotated directly (8):
- C5ar1 (complement component 5a receptor 1): acts upstream of or within, IMP PMID:17114491
- Card9 (caspase recruitment domain family, member 9): acts upstream of or within, IMP PMID:17187069
- Inava (innate immunity activator): involved in, ISS; IEA; ISO
- Irak1 (interleukin-1 receptor-associated kinase 1): acts upstream of or within, IDA PMID:10549626
- Irak3 (interleukin-1 receptor-associated kinase 3): involved in, IMP PMID:12150927
- Myd88 (myeloid differentiation primary response gene 88): acts upstream of or within, IMP PMID:10607756
- Nod2 (nucleotide-binding oligomerization domain containing 2): acts upstream of or within, IDA PMID:15220916; IMP PMID:15220916
- Tlr2 (toll-like receptor 2): acts upstream of or within, IMP PMID:10549626; IMP PMID:17114491

Further genes annotated to more specific terms (7):
- Trem2 (triggering receptor expressed on myeloid cells 2)
- Camp (cathelicidin antimicrobial peptide)
- Nlrp3 (NLR family, pyrin domain containing 3)
- Defb25 (defensin beta 25)
- Rela (Rela proto-oncogene, NFKB subunit)
- Ripk2 (receptor (TNFRSF)-interacting serine-threonine kinase 2)
- Irf5 (interferon regulatory factor 5)

Identifier: GO:0032494
Parent terms: is a response to molecule of bacterial origin; is a response to nitrogen compound; is a response to oxygen-containing compound
Child terms with annotated genes: detection of peptidoglycan (2); cellular response to peptidoglycan (9)
